microRNA set: UPP2
Species: Homo sapiens
Database: miEAA, miRTarBase mature

microRNAs (6):
- hsa-miR-4778-5p
- hsa-let-7a-5p
- hsa-miR-134-3p
- hsa-miR-7114-5p
- hsa-miR-26a-1-3p
- hsa-miR-26a-2-3p
